Organism: Rattus norvegicus
Source: Rat Genome Database disease ontology annotations
Evidence codes: ISO sequence orthology

Genes annotated directly (1):
- Hcn1 (hyperpolarization-activated cyclic nucleotide-gated potassium channel 1): ISO from OMIM; ISO from ClinVar PMID:24747641

Disease: developmental and epileptic encephalopathy 24
A developmental and epileptic encephalopathy characterized by onset in infancy of refactory seizures, severely impaired global development, intellectual disability, and behavioral abnormalities that has material basis in heterozygous mutation in the HCN1 gene on chromosome 5p12.
Identifier: DOID:0080429
Synonyms: DEE24; early infantile epileptic encephalopathy 24; EIEE24
Parent terms: is a early infantile epileptic encephalopathy; is a autosomal dominant disease; is a developmental and epileptic encephalopathy
